Gene set: PMC11481653-mmc33.pdf-137-THAP2_THAP2
Species: Homo sapiens
Database: Harmonizome dataset Rummagene Transcription Factor Associations 2026
Study: PMC11481653
Set type: transcription factor
Association: gene-transcription factor associations from automated text-mining of biomedical literature
Measurement: association by text-mining

Genes (14):
IRS2, CEP55, TNFSF10, FKBP5, UCP2, SELL, SLC26A2, CXCR2, TRIM14, CTSB, CARMIL1, LILRA3, CEMIP2, IFNGR1
